# cAMP-dependent protein kinase complex

Organism: Mus musculus
Source: Gene Ontology annotations
Aspect: cellular component
Evidence codes: IBA biological aspect of ancestor; IDA direct assay; IEA electronic annotation; IMP mutant phenotype; ISO sequence orthology; TAS traceable author statement

An enzyme complex, composed of regulatory and catalytic subunits, that catalyzes protein phosphorylation. Inactive forms of the enzyme have two regulatory chains and two catalytic chains; activation by cAMP produces two active catalytic monomers and a regulatory dimer.

Genes annotated directly (9):
- Prkar1a (protein kinase, cAMP dependent regulatory, type I, alpha): part of, IDA PMID:21502359; IEA; IBA; ISO
- Prkacb (protein kinase, cAMP dependent, catalytic, beta): part of, TAS PMID:9368018; IBA; ISO
- Akap14 (A kinase anchor protein 14): part of, ISO
- Prkar1b (protein kinase, cAMP dependent regulatory, type I beta): part of, IDA PMID:21502359; IEA; IBA; ISO
- Prkar2a (protein kinase, cAMP dependent regulatory, type II alpha): part of, IDA PMID:21502359; IEA; IBA; ISO
- Prkab2 (protein kinase, AMP-activated, beta 2 non-catalytic subunit): part of, ISO
- Prkx (protein kinase, X-linked): part of, IBA
- Prkaca (protein kinase, cAMP dependent, catalytic, alpha): part of, IMP PMID:15692043; IBA; ISO; IEA
- Prkar2b (protein kinase, cAMP dependent regulatory, type II beta): part of, IDA PMID:21502359; IEA; IBA; ISO

Identifier: GO:0005952
Synonyms: 3',5' cAMP-dependent protein kinase complex; 3',5'-cAMP-dependent protein kinase complex; adenosine 3',5'-cyclophosphate-dependent protein kinase complex; cyclic AMP-dependent protein kinase complex
Parent terms: is a intracellular protein-containing complex; is a serine/threonine protein kinase complex
